divisions
Homo sapiens, Harmonizome dataset GeneRIF Biological Term Annotations

Set type: biological term
Association: gene-biological term associations from literature-supported statements describing functions of genes
Measurement: association by literature curation

Genes (7):
CENPA, GPSM2, INSM1, ITGB1, JAK2, KIF21A, TSPY1
